# hedgehog

Organism: Homo sapiens
Source: Harmonizome dataset GeneRIF Biological Term Annotations
Set type: biological term
Association: gene-biological term associations from literature-supported statements describing functions of genes
Measurement: association by literature curation

Genes (117):
KATNB1 NEO1 PTCH1 KIF7 SCUBE2 PTCH2 PLAUR FAS NOTCH1 GAS1 BMP4 BRAF CD34 VEGFA DHH NEWENTRY SUFU KIAA0586 PIK3CA NR5A2 CXCR4 HES1 PRKCI STAT3 VDR
CXCL16 KRAS RIOK3 SPP1 COL2A1 CDX2 STK11 GCG SOX10 VHL FOXF1 BCL2 PRKCD RAC1 LMBR1 MTA1 PRKACA JUN TGFB1 MAPK3 NRP1 LZTFL1 ZIC2 MTSS1 PLK2
PBOV1 PVR GLI1 IGFBP2 RAB23 NFKB1 GNAS GLI3 DCUN1D1 ULK3 CTNNB1 TBC1D32 FGFR3 CTSB ERBB4 MAPK1 LGR5 IDH1 MIR326 SMO TP53 FST HHIP MYC ABO
CDON NUMB GLI2 EVC STMN1 MIR29A CXCL12 WNT2B SHH WWOX SFRP1 IHH PTCHD4 RHOA FOXE1 PGF ABCG2 RAPGEF3 YWHAE WNT1 BMI1 RBM5 HSPG2 NANOG SOX2
FGF4 FANCC AKT1 RACK1 WIF1 BOC CCN1 MIR367 KCTD11 TERT MIR29B1 EVC2 INHBA FOXM1 MEGF8 LRP2 ITCH
